Organism: Homo sapiens
Source: MSigDB 2026.2.Hs, Human Phenotype Ontology

Members (11):
- TCIRG1 (T cell immune regulator 1, ATPase H+ transporting V0 subunit a3)
- SCARB2 (scavenger receptor class B member 2)
- PLEKHM1 (pleckstrin homology and RUN domain containing M1)
- CLCN7 (Cl-/H+ antiporter 7)
- ABCC9 (ATP binding cassette subfamily C member 9)
- CSF1R (colony stimulating factor 1 receptor)
- GBA1 (glucosylceramidase beta 1)
- ANKH (ANKH inorganic pyrophosphate transport regulator)
- FLNA (filamin A)
- SFRP4 (secreted frizzled related protein 4)
- PSAP (prosaposin)

Gene list: HP_ERLENMEYER_FLASK_DEFORMITY_OF_THE_FEMURS
Erlenmeyer flask deformity of the femurs. Flaring of distal femur. [https://orcid.org/0000-0002-0736-9199]
Exact source: HP:0004975
